chromosome/plasmid maintenance: abnormal (part 3 of 4)
Saccharomyces cerevisiae S288C, Saccharomyces Genome Database phenotype annotations

The stable maintenance of chromosomes or plasmids.

Child terms with annotated genes: chromosome/plasmid maintenance: abnormal (sodium chloride) (1); chromosome/plasmid maintenance: abnormal (mitomycin C) (1); chromosome/plasmid maintenance: abnormal (nocodazole) (1); chromosome/plasmid maintenance: abnormal (cincreasin) (3); chromosome/plasmid maintenance: abnormal (2-dimethylaminoethyl chloride hydrochloride) (1); chromosome/plasmid maintenance: abnormal (3-(ethoxycarbonyl)psoralen) (1); chromosome/plasmid maintenance: abnormal (mechlorethamine) (1); chromosome/plasmid maintenance: abnormal (methoxsalen) (1); chromosome/plasmid maintenance: abnormal (hydroquinone) (2)

Genes whose perturbation gives this phenotype, continued:
- POL12: conditional, large-scale survey, gross-chromosomal rearrangement (GCR) assay | semi-permissiv, indicative of chromosome instability (CIN); metascore not determined PMID:21552543
- POL3: null, homozygous diploid, permissive temperature (30°C), increased frequency of chromosome loss indicative of chromosome instability (CIN) PMID:3894160; conditional, large-scale survey, gross-chromosomal rearrangement (GCR) assay | semi-permissiv, indicative of chromosome instability (CIN); metascore strong (multiple hit); similar results with po PMID:21552543
- POL30: conditional, large-scale survey, a-like faker (ALF) assay | semi-permissive temperature, indicative of chromosome instability (CIN); metascore strong (multiple hit) PMID:21552543
- POL31: conditional, large-scale survey, a-like faker (ALF) assay | semi-permissive temperature, indicative of chromosome instability (CIN); metascore weak (multiple hit) PMID:21552543
- POL32: null, classical genetics, a-like faker (ALF) assay, indicative of chromosome instability (CIN); high confidence set; 2- to 80-fold increase relative to  PMID:17360454; null, homozygous diploid, diploid bimater (BiM) assay, indicative of chromosome instability (CIN); high confidence set; 3-fold increase over wildtype PMID:17360454; null, homozygous diploid, loss of heterozygosity at MET15, SAM2 and MAT loci increased 20-fold or greater PMID:18562670; 2 more
- POP2 (CCR4-NOT core DEDD family RNase subunit POP2): null, homozygous diploid, loss of heterozygosity at the MET15 locus increased 20-fold or greater, at SAM2 increased 6-20 fold, PMID:18562670; null, systematic mutation set, hyper-amplification of rDNA PMID:23593017
- PPA2: null, homozygous diploid, diploid bimater (BiM) assay, increased frequency of mitotic chromosome loss PMID:16157669
- PPZ1: null, homozygous diploid, diploid bimater (BiM) assay, increased frequency of mitotic chromosome loss PMID:16157669
- PRE1: conditional, large-scale survey, a-like faker (ALF) assay | semi-permissive temperature, indicative of chromosome instability (CIN); metascore weak (multiple hit) PMID:21552543
- PRE3: conditional, large-scale survey, gross-chromosomal rearrangement (GCR) assay | semi-permissiv, indicative of chromosome instability (CIN); metascore not determined PMID:21552543
- PRI1: conditional, large-scale survey, a-like faker (ALF) assay | semi-permissive temperature, indicative of chromosome instability (CIN); metascore strong (multiple hit) PMID:21552543; reduction of function, systematic mutation set, gross-chromosomal rearrangement (GCR) assay, indicative of chromosome instability (CIN); metascore strong (multiple hit) PMID:21552543
- PRI2: conditional, large-scale survey, gross-chromosomal rearrangement (GCR) assay | semi-permissiv, indicative of chromosome instability (CIN); metascore strong (multiple hit) PMID:21552543; reduction of function, systematic mutation set, gross-chromosomal rearrangement (GCR) assay, indicative of chromosome instability (CIN); metascore strong (multiple hit) PMID:21552543
- PRO3: conditional, large-scale survey, a-like faker (ALF) assay | semi-permissive temperature, indicative of chromosome instability (CIN); metascore strong (multiple hit) PMID:21552543
- PRP31 (U4/U6-U5 snRNP complex subunit PRP31): conditional, large-scale survey, gross-chromosomal rearrangement (GCR) assay | semi-permissiv, indicative of chromosome instability (CIN); metascore not determined PMID:21552543
- PRP4 (U4/U6-U5 snRNP complex subunit PRP4): conditional, large-scale survey, gross-chromosomal rearrangement (GCR) assay | semi-permissiv, indicative of chromosome instability (CIN); metascore not determined PMID:21552543
- PRT1: conditional, large-scale survey, gross-chromosomal rearrangement (GCR) assay | semi-permissiv, indicative of chromosome instability (CIN); metascore not determined PMID:21552543
- PSE1: reduction of function, systematic mutation set, gross-chromosomal rearrangement (GCR) assay, indicative of chromosome instability (CIN); metascore strong (multiple hit) PMID:21552543
- PSF1: conditional, classical genetics, a-like faker (ALF) assay | elevated temperature (30 °C - 37 , indicative of chromosome instability (CIN) PMID:18439903; conditional, homozygous diploid, diploid bimater (BiM) assay | elevated temperature (37°C), indicative of chromosome instability (CIN) PMID:18439903
- PSF2: conditional, classical genetics, a-like faker (ALF) assay | elevated temperature (30 °C - 37 , indicative of chromosome instability (CIN) PMID:18439903
- PSF3: reduction of function, systematic mutation set, gross-chromosomal rearrangement (GCR) assay, indicative of chromosome instability (CIN); metascore strong (multiple hit) PMID:21552543
- PSH1: null, classical genetics, a-like faker (ALF) assay, indicative of chromosome instability (CIN); high confidence set; 2- to 80-fold increase relative to  PMID:17360454; null, homozygous diploid, diploid bimater (BiM) assay, indicative of chromosome instability (CIN); high confidence set; 4-fold increase over wildtype PMID:17360454
- PTI1: conditional, large-scale survey, gross-chromosomal rearrangement (GCR) assay | semi-permissiv, indicative of chromosome instability (CIN); metascore weak (multiple hit) PMID:21552543
- PUF3: null, large-scale survey, originless fragment maintenance (Ofm) phenotype PMID:21151954
- PWP2: conditional, large-scale survey, a-like faker (ALF) assay | semi-permissive temperature, indicative of chromosome instability (CIN); metascore not determined PMID:21552543
- QRI1: conditional, large-scale survey, gross-chromosomal rearrangement (GCR) assay | semi-permissiv, indicative of chromosome instability (CIN); metascore not determined; similar results with qri1-ts6 PMID:21552543
- RAD1: null, classical genetics, increased chromosome XII instability; elevated number of DNA breaks correlated with high variability PMID:24333410
- RAD10: null, homozygous diploid, diploid bimater (BiM) assay, increased frequency of mitotic chromosome loss PMID:16157669; null, classical genetics, a-like faker (ALF) assay, indicative of chromosome instability (CIN); high confidence set; 2- to 80-fold increase relative to  PMID:17360454; null, homozygous diploid, diploid bimater (BiM) assay, indicative of chromosome instability (CIN); high confidence set; 3-fold increase over wildtype PMID:17360454
- RAD17: null, classical genetics, Gross chromosomal rearrangements increased 9-fold relative to wild type PMID:11239397; null, classical genetics, a-like faker (ALF) assay, indicative of chromosome instability (CIN); high confidence set; 2- to 80-fold increase relative to  PMID:17360454; null, homozygous diploid, diploid bimater (BiM) assay, indicative of chromosome instability (CIN); high confidence set; 3-fold increase over wildtype PMID:17360454; 1 more
- RAD18: null, classical genetics, increased rate of gross-chromosomal rearrangement (GCR), indicative of genome instability; 202-fold  PMID:15184655; null, classical genetics, a-like faker (ALF) assay, indicative of chromosome instability (CIN); high confidence set; 2- to 80-fold increase relative to  PMID:17360454; null, homozygous diploid, diploid bimater (BiM) assay, indicative of chromosome instability (CIN); high confidence set; >= 5-fold increase over wildtype PMID:17360454; 2 more
- RAD23: null, homozygous diploid, diploid bimater (BiM) assay, increased frequency of mitotic chromosome loss PMID:16157669
- RAD24: null, classical genetics, Gross chromosomal rearrangements increased 11-fold relative to wild type PMID:11239397; null, classical genetics, a-like faker (ALF) assay, indicative of chromosome instability (CIN); high confidence set; 2- to 80-fold increase relative to  PMID:17360454; null, homozygous diploid, diploid bimater (BiM) assay, indicative of chromosome instability (CIN); high confidence set; 4-fold increase over wildtype PMID:17360454; 1 more
- RAD27 (multifunctional nuclease RAD27): null, classical genetics, a-like faker (ALF) assay, indicative of chromosome instability (CIN); high confidence set; 2- to 80-fold increase relative to  PMID:17360454; null, homozygous diploid, diploid bimater (BiM) assay, indicative of chromosome instability (CIN); high confidence set; 4-fold increase over wildtype PMID:17360454; null, classical genetics, gross chromosomal rearrangements increased by at least 10-fold relative to wildtype PMID:17696614; 1 more
- RAD4: null, homozygous diploid, loss of heterozygosity at the SAM2 locus increased 6-20 fold, and at MET15 and MAT increased 2-6 fol PMID:18562670
- RAD5: null, classical genetics, increased rate of gross-chromosomal rearrangement (GCR), indicative of genome instability; 181-fold  PMID:15184655; null, classical genetics, a-like faker (ALF) assay, indicative of chromosome instability (CIN); high confidence set; 2- to 80-fold increase relative to  PMID:17360454; null, homozygous diploid, diploid bimater (BiM) assay, indicative of chromosome instability (CIN); high confidence set; 2-fold increase over wildtype PMID:17360454; 1 more
- RAD50: null, classical genetics, a-like faker (ALF) assay, indicative of chromosome instability (CIN); high confidence set; 2- to 80-fold increase relative to  PMID:17360454; null, homozygous diploid, diploid bimater (BiM) assay, indicative of chromosome instability (CIN); high confidence set; 4-fold increase over wildtype PMID:17360454; null, homozygous diploid, loss of heterozygosity at MET15, SAM2 and MAT loci increased 20-fold or greater PMID:18562670
- RAD51: null, classical genetics, a-like faker (ALF) assay, indicative of chromosome instability (CIN); high confidence set; 2- to 80-fold increase relative to  PMID:17360454; null, homozygous diploid, diploid bimater (BiM) assay, indicative of chromosome instability (CIN); high confidence set; 4-fold increase over wildtype PMID:17360454; null, homozygous diploid, loss of heterozygosity at the SAM2 locus increased 20-fold, and at MET15 and MAT increased 6-20 fold PMID:18562670
- RAD52: null, classical genetics, a-like faker (ALF) assay, indicative of chromosome instability (CIN); high confidence set; 2- to 80-fold increase relative to  PMID:17360454; null, homozygous diploid, diploid bimater (BiM) assay, indicative of chromosome instability (CIN); high confidence set; >= 5-fold increase over wildtype PMID:17360454
- RAD54 (DNA-dependent ATPase RAD54): null, classical genetics, a-like faker (ALF) assay, indicative of chromosome instability (CIN); high confidence set; 2- to 80-fold increase relative to  PMID:17360454; null, homozygous diploid, diploid bimater (BiM) assay, indicative of chromosome instability (CIN); high confidence set; 4-fold increase over wildtype PMID:17360454; null, homozygous diploid, loss of heterozygosity at the SAM2 locus increased 20-fold, and at MET15 and MAT increased 6-20 fold PMID:18562670
- RAD55: null, classical genetics, a-like faker (ALF) assay, indicative of chromosome instability (CIN); high confidence set; 2- to 80-fold increase relative to  PMID:17360454; null, homozygous diploid, diploid bimater (BiM) assay, indicative of chromosome instability (CIN); high confidence set; 4-fold increase over wildtype PMID:17360454
- RAD57: null, classical genetics, a-like faker (ALF) assay, indicative of chromosome instability (CIN); high confidence set; 2- to 80-fold increase relative to  PMID:17360454; null, homozygous diploid, diploid bimater (BiM) assay, indicative of chromosome instability (CIN); high confidence set; >= 5-fold increase over wildtype PMID:17360454
- RAD59 (Rad59p): null, classical genetics, a-like faker (ALF) assay, indicative of chromosome instability (CIN); high confidence set; 2- to 80-fold increase relative to  PMID:17360454; null, homozygous diploid, diploid bimater (BiM) assay, indicative of chromosome instability (CIN); high confidence set; 4-fold increase over wildtype PMID:17360454
- RAD6: null, classical genetics, a-like faker (ALF) assay, indicative of chromosome instability (CIN); high confidence set; 2- to 80-fold increase relative to  PMID:17360454; null, classical genetics, gross chromosomal rearrangements increased by at least 10-fold relative to wildtype PMID:17696614; null, homozygous diploid, loss of heterozygosity at the MET15 and SAM2 loci increased 20-fold or greater, but not changed at M PMID:18562670
- RAD61: null, classical genetics, a-like faker (ALF) assay, indicative of chromosome instability (CIN); high confidence set; 2- to 80-fold increase relative to  PMID:17360454; null, homozygous diploid, diploid bimater (BiM) assay, indicative of chromosome instability (CIN); high confidence set; 4-fold increase over wildtype PMID:17360454
- RAD9: null, classical genetics, Gross chromosomal rearrangements increased 6-fold relative to wild type PMID:11239397; null, classical genetics, a-like faker (ALF) assay, indicative of chromosome instability (CIN); high confidence set; 2- to 80-fold increase relative to  PMID:17360454; null, homozygous diploid, diploid bimater (BiM) assay, indicative of chromosome instability (CIN); high confidence set; 3-fold increase over wildtype PMID:17360454; 2 more
- RDH54 (DNA-dependent ATPase RDH54): null, classical genetics, a-like faker (ALF) assay, indicative of chromosome instability (CIN); high confidence set; 2- to 80-fold increase relative to  PMID:17360454; null, homozygous diploid, diploid bimater (BiM) assay, indicative of chromosome instability (CIN); high confidence set; 3-fold increase over wildtype PMID:17360454
- REP2: reduction of function, classical genetics, 2-micron plasmid inheritance PMID:36156142
- RET2: conditional, large-scale survey, gross-chromosomal rearrangement (GCR) assay | semi-permissiv, indicative of chromosome instability (CIN); metascore strong (multiple hit) PMID:21552543
- RFA2: conditional, large-scale survey, a-like faker (ALF) assay | semi-permissive temperature, indicative of chromosome instability (CIN); metascore not determined PMID:21552543
- RFC2: conditional, large-scale survey, gross-chromosomal rearrangement (GCR) assay | semi-permissiv, indicative of chromosome instability (CIN); metascore strong (multiple hit) PMID:21552543
- RFC4 (replication factor C subunit 4): conditional, large-scale survey, a-like faker (ALF) assay | semi-permissive temperature, indicative of chromosome instability (CIN); metascore strong (multiple hit) PMID:21552543; conditional, large-scale survey, gross-chromosomal rearrangement (GCR) assay | semi-permissiv, indicative of chromosome instability (CIN); metascore strong (multiple hit) PMID:21552543
- RFC5: conditional, classical genetics, Gross chromosomal rearrangements increased 190-fold relative to wild type PMID:11239397
- RGR1: conditional, large-scale survey, gross-chromosomal rearrangement (GCR) assay | semi-permissiv, indicative of chromosome instability (CIN); metascore not determined PMID:21552543
- RIB3: conditional, large-scale survey, a-like faker (ALF) assay | semi-permissive temperature, indicative of chromosome instability (CIN); metascore weak (single hit) PMID:21552543
- RIF1: null, homozygous diploid, loss of heterozygosity at the MET15 locus increased 2-6 fold, but not changed at MAT or SAM2 loci PMID:18562670
- RIX1: conditional, classical genetics, semi-permissive temperature (33°C), plasmid is lost due to DNA replication initiation defect PMID:22421151
- RLF2: null, homozygous diploid, loss of heterozygosity at the MET15 locus increased 6-20 fold, but not changed at MAT or SAM2 loci PMID:18562670
- RMI1: null, classical genetics, a-like faker (ALF) assay, indicative of chromosome instability (CIN); high confidence set; 2- to 80-fold increase relative to  PMID:17360454; null, homozygous diploid, diploid bimater (BiM) assay, indicative of chromosome instability (CIN); high confidence set; 4-fold increase over wildtype PMID:17360454; null, classical genetics PMID:17571075; 1 more
- RML2: null, homozygous diploid, diploid bimater (BiM) assay, increased frequency of mitotic chromosome loss PMID:16157669; null, classical genetics, gross chromosomal rearrangements increased by at least 10-fold relative to wildtype PMID:17696614
- RMR1: null, homozygous diploid, loss of heterozygosity at the MAT locus increased 6-20 fold, at MET15 increased 2-6 fold, but not ch PMID:18562670
- RNA1: conditional, large-scale survey, gross-chromosomal rearrangement (GCR) assay | semi-permissiv, indicative of chromosome instability (CIN); metascore weak (multiple hit) PMID:21552543
- RNH201: null, classical genetics, a-like faker (ALF) assay, indicative of chromosome instability (CIN); high confidence set; 2- to 80-fold increase relative to  PMID:17360454; null, homozygous diploid, diploid bimater (BiM) assay, indicative of chromosome instability (CIN); high confidence set; 3-fold increase over wildtype PMID:17360454; null, homozygous diploid, loss of heterozygosity at the MET15 and MAT loci increased 2-6 fold, but not changed at SAM2 PMID:18562670
- RNH202: null, classical genetics, a-like faker (ALF) assay, indicative of chromosome instability (CIN); high confidence set; 2- to 80-fold increase relative to  PMID:17360454; null, homozygous diploid, diploid bimater (BiM) assay, indicative of chromosome instability (CIN); high confidence set; 3-fold increase over wildtype PMID:17360454
- RNH203: null, classical genetics, a-like faker (ALF) assay, indicative of chromosome instability (CIN); high confidence set; 2- to 80-fold increase relative to  PMID:17360454; null, homozygous diploid, diploid bimater (BiM) assay, indicative of chromosome instability (CIN); high confidence set; 3-fold increase over wildtype PMID:17360454
- RPA12: null, classical genetics, a-like faker (ALF) assay, indicative of chromosome instability (CIN); high confidence set; 2- to 80-fold increase relative to  PMID:17360454; null, homozygous diploid, diploid bimater (BiM) assay, indicative of chromosome instability (CIN); high confidence set; 2-fold increase over wildtype PMID:17360454
- RPA14: null, homozygous diploid, loss of heterozygosity at the MET15 locus increased 2-6 fold, but not changed at MAT or SAM2 loci PMID:18562670
- RPA34: null, homozygous diploid, loss of heterozygosity at the MET15 locus increased 2-6 fold, but not changed at MAT or SAM2 loci PMID:18562670; null, large-scale survey, originless fragment maintenance (Ofm) phenotype PMID:21151954
- RPB7: conditional, large-scale survey, a-like faker (ALF) assay | semi-permissive temperature, indicative of chromosome instability (CIN); metascore not determined PMID:21552543
- RPF1: conditional, large-scale survey, gross-chromosomal rearrangement (GCR) assay | semi-permissiv, indicative of chromosome instability (CIN); metascore weak (multiple hit) PMID:21552543
- RPG1: conditional, large-scale survey, gross-chromosomal rearrangement (GCR) assay | semi-permissiv, indicative of chromosome instability (CIN); metascore not determined PMID:21552543
- RPL20B (60S ribosomal protein eL20 RPL20B): null, large-scale survey, originless fragment maintenance (Ofm) phenotype PMID:21151954
- RPL30: conditional, large-scale survey, a-like faker (ALF) assay | semi-permissive temperature, indicative of chromosome instability (CIN); metascore strong (multiple hit) PMID:21552543
- RPL34B: null, large-scale survey, originless fragment maintenance (Ofm) phenotype PMID:21151954
- RPL42A: reduction of function, systematic mutation set, gross-chromosomal rearrangement (GCR) assay, indicative of chromosome instability (CIN); metascore weak (single hit) PMID:21552543
- RPN12: reduction of function, systematic mutation set, gross-chromosomal rearrangement (GCR) assay, indicative of chromosome instability (CIN); metascore strong (single hit) PMID:21552543
- RPN6: conditional, large-scale survey, gross-chromosomal rearrangement (GCR) assay | semi-permissiv, indicative of chromosome instability (CIN); metascore strong (multiple hit) PMID:21552543
- RPR2: reduction of function, systematic mutation set, gross-chromosomal rearrangement (GCR) assay, indicative of chromosome instability (CIN); metascore weak (single hit) PMID:21552543
- RPS20 (40S ribosomal protein uS10 RPS20): reduction of function, systematic mutation set, gross-chromosomal rearrangement (GCR) assay, indicative of chromosome instability (CIN); metascore weak (single hit) PMID:21552543
- RPS9B: null, homozygous diploid, loss of heterozygosity at the SAM2 locus increased 6-20 fold, at MET15 increased 2-6 fold, but not c PMID:18562670
- RRM3: null, classical genetics, a-like faker (ALF) assay, indicative of chromosome instability (CIN); high confidence set; 2- to 80-fold increase relative to  PMID:17360454; null, homozygous diploid, diploid bimater (BiM) assay, indicative of chromosome instability (CIN); high confidence set; >= 5-fold increase over wildtype PMID:17360454; null, homozygous diploid, loss of heterozygosity at the MET15 and MAT loci increased 20-fold or greater, and at SAM2 increased PMID:18562670; 1 more
- RRN10 (Rrn10p): null, systematic mutation set, hyper-amplification of rDNA PMID:23593017
- RRP3: conditional, large-scale survey, a-like faker (ALF) assay | semi-permissive temperature, indicative of chromosome instability (CIN); metascore not determined PMID:21552543
- RRP4: conditional, large-scale survey, gross-chromosomal rearrangement (GCR) assay | semi-permissiv, indicative of chromosome instability (CIN); metascore strong (multiple hit) PMID:21552543
- RSC2: null, homozygous diploid, loss of heterozygosity at the MET15 locus increased 2-6 fold, but not changed at MAT or SAM2 loci PMID:18562670
- RSC4: conditional, large-scale survey, gross-chromosomal rearrangement (GCR) assay | semi-permissiv, indicative of chromosome instability (CIN); metascore not determined PMID:21552543
- RSN1: null, homozygous diploid, diploid bimater (BiM) assay, increased frequency of mitotic chromosome loss PMID:16157669
- RTP1: reduction of function, systematic mutation set, gross-chromosomal rearrangement (GCR) assay, indicative of chromosome instability (CIN); metascore weak (single hit) PMID:21552543
- RTT102: null, systematic mutation set PMID:11779788
- RTT107: null, classical genetics, a-like faker (ALF) assay, indicative of chromosome instability (CIN); high confidence set; 2- to 80-fold increase relative to  PMID:17360454; null, homozygous diploid, diploid bimater (BiM) assay, indicative of chromosome instability (CIN); high confidence set; 4-fold increase over wildtype PMID:17360454
- RTT109: null, classical genetics, a-like faker (ALF) assay, indicative of chromosome instability (CIN); high confidence set; 2- to 80-fold increase relative to  PMID:17360454; null, homozygous diploid, diploid bimater (BiM) assay, indicative of chromosome instability (CIN); high confidence set; 2-fold increase over wildtype PMID:17360454; null, homozygous diploid, loss of heterozygosity at MET15, SAM2 and MAT loci increased 20-fold or greater PMID:18562670; 3 more
- RVB2: conditional, large-scale survey, a-like faker (ALF) assay | semi-permissive temperature, indicative of chromosome instability (CIN); metascore strong (multiple hit) PMID:21552543
- SAT4: null, homozygous diploid, diploid bimater (BiM) assay, increased frequency of mitotic chromosome loss PMID:16157669
- SCC2: reduction of function, classical genetics, elevated temperature (37°C) | nocodazole (13.2µg/ml), ~35% loss of sister chromatid cohesion resulting in precocious sister chromatid separation in nocoda PMID:19948494; conditional, large-scale survey, a-like faker (ALF) assay | semi-permissive temperature, indicative of chromosome instability (CIN); metascore strong (multiple hit) PMID:21552543; conditional, large-scale survey, gross-chromosomal rearrangement (GCR) assay | semi-permissiv, indicative of chromosome instability (CIN); metascore strong (multiple hit) PMID:21552543
- SCC4: conditional, large-scale survey, a-like faker (ALF) assay | semi-permissive temperature, indicative of chromosome instability (CIN); metascore strong (multiple hit) PMID:21552543
- SDP1: null, large-scale survey, originless fragment maintenance (Ofm) phenotype PMID:21151954
- SEC12: conditional, large-scale survey, gross-chromosomal rearrangement (GCR) assay | semi-permissiv, indicative of chromosome instability (CIN); metascore weak (multiple hit) PMID:21552543
- SEC14: conditional, large-scale survey, gross-chromosomal rearrangement (GCR) assay | semi-permissiv, indicative of chromosome instability (CIN); metascore not determined PMID:21552543
- SEC24 (COPII subunit SEC24): conditional, large-scale survey, gross-chromosomal rearrangement (GCR) assay | semi-permissiv, indicative of chromosome instability (CIN); metascore not determined PMID:21552543
- SEC39 (Sec39p): reduction of function, systematic mutation set, gross-chromosomal rearrangement (GCR) assay, indicative of chromosome instability (CIN); metascore weak (multiple hit) PMID:21552543
- SEC7: conditional, large-scale survey, gross-chromosomal rearrangement (GCR) assay | semi-permissiv, indicative of chromosome instability (CIN); metascore not determined PMID:21552543
- SGF73: null, large-scale survey, originless fragment maintenance (Ofm) phenotype PMID:21151954
- SGO1: null, classical genetics, a-like faker (ALF) assay, indicative of chromosome instability (CIN); high confidence set; 2- to 80-fold increase relative to  PMID:17360454; null, homozygous diploid, diploid bimater (BiM) assay, indicative of chromosome instability (CIN); high confidence set; 2-fold increase over wildtype PMID:17360454
- SGS1: null, classical genetics, a-like faker (ALF) assay, indicative of chromosome instability (CIN); high confidence set; 2- to 80-fold increase relative to  PMID:17360454; null, homozygous diploid, diploid bimater (BiM) assay, indicative of chromosome instability (CIN); high confidence set; 4-fold increase over wildtype PMID:17360454; null, classical genetics, gross chromosomal rearrangements increased by at least 10-fold relative to wildtype PMID:17696614; 3 more
- SHM2: null, homozygous diploid, diploid bimater (BiM) assay, increased frequency of mitotic chromosome loss PMID:16157669; null, classical genetics, a-like faker (ALF) assay, indicative of chromosome instability (CIN); high confidence set; 2- to 80-fold increase relative to  PMID:17360454; null, homozygous diploid, diploid bimater (BiM) assay, indicative of chromosome instability (CIN); high confidence set; 4-fold increase over wildtype PMID:17360454
- SHP1 (protein phosphatase regulator SHP1): null, classical genetics, a-like faker (ALF) assay, indicative of chromosome instability (CIN); high confidence set; 2- to 80-fold increase relative to  PMID:17360454; null, homozygous diploid, diploid bimater (BiM) assay, indicative of chromosome instability (CIN); high confidence set; 4-fold increase over wildtype PMID:17360454; null, homozygous diploid, loss of heterozygosity at the MET15 and SAM2 loci increased 20-fold or greater, and at MAT increased PMID:18562670
